Kinase: ACVR1C (activin A receptor type 1C)
Species: Homo sapiens
Database: KEA3, STRING.bind library
Content: physical partners from STRING

Interacting proteins (56):
A1BG-AS1, ACVR1, ACVR1B, ACVR2A, ACVR2B, AMHR2, BAMBI, BIRC6, BMP2, BMP4, BMPR2, CASK, CFC1, CRIPTO, DLG5, FKBP1A, FKBP1B, FKBP1C, GRID2IP, IGDCC3, INHBA, INHBB, ITCH, KIAA1614, LEFTY1,
LEFTY2, LNX1, MAGI3, NEDD4, NEDD4L, NODAL, PARD3, PARD3B, PARD6A, PARD6B, PARD6G, PATJ, PDZD2, RHOA, RHOB, RHOC, SGK3, SMAD1, SMAD2, SMAD3, SMAD4, SMAD5, SMAD6, SMAD7, SMAD9,
SMURF1, SMURF2, TGFB1, TGFBR2, WWP1, WWP2
